adaptive immune response based on somatic recombination of immune receptors built from immunoglobulin superfamily domains
Bos taurus, Gene Ontology annotations

An immune response mediated by lymphocytes expressing specific receptors for antigen produced through a somatic diversification process that includes somatic recombination of germline gene segments encoding immunoglobulin superfamily domains. Recombined receptors for antigen encoded by immunoglobulin superfamily domains include T cell receptors and immunoglobulins (antibodies) produced by B cells. The first encounter with antigen elicits a primary immune response that is slow and not of great magnitude. T and B cells selected by antigen become activated and undergo clonal expansion. A fraction of antigen-reactive T and B cells become memory cells, whereas others differentiate into effector cells. The memory cells generated during the primary response enable a much faster and stronger secondary immune response upon subsequent exposures to the same antigen (immunological memory). An example of this is the adaptive immune response found in Mus musculus.

Identifier: GO:0002460
Parent terms: is a adaptive immune response
Child terms with annotated genes: T cell mediated immunity (15); tolerance induction dependent upon immune response (2); germinal center formation (4); B cell mediated immunity (34); T-helper 1 type immune response (6); T-helper 17 type immune response (9); adaptive immune memory response involving T cells and B cells (1)
Aspect: biological process
Evidence codes: IEA electronic annotation

Genes annotated directly (1):
- TGFB1 (transforming growth factor beta 1): involved in, IEA

Further genes annotated to more specific terms (63):
A0A3Q1LKV0, A0A3Q1LPG0, A0A3Q1M3L6, A0A3Q1M667, ADAM17, AIRE, BATF, BCL6, C1QA, C1QB, C1S, C2, C3, C4A, C4BPA, C5, CARD9, CD19, CD40, CD46, CD70, CD81, CD8A, CTSH, EMP2,
EXOSC3, FCER1G, FCGR1A, FCGR2A, FCGR2B, FCGR3A, G3MXG6, G3N148, G3N1H5, IL10, IL6, IRF4, JAG1, KLHL6, LOC104968484, LOC616002, LY9, MEF2C, MSH2, MTOR, MYO1G, NBN, NFKBIZ, NOTCH1, PHB1,
PRF1, RNF168, RNF8, SEMA4A, STAT3, STX11, STXBP2, TBX21, TMEM98, TRAF3IP2, VAMP8, ZBTB46, ZP3
